PMC6701793 F2
Homo sapiens, Enrichr library PFOCR Pathways 2023

Study: PMC6701793
Set type: genes read from a pathway figure of a published paper
Resource: https://pfocr.wikipathways.org/

Genes (61):
- A2M (alpha-2-macroglobulin)
- ABL1 (ABL proto-oncogene 1, non-receptor tyrosine kinase)
- ABR (ABR activator of RhoGEF and GTPase)
- ACE (angiotensin I converting enzyme)
- ACER2 (alkaline ceramidase 2)
- AHSG (alpha 2-HS glycoprotein)
- AKAP13 (A-kinase anchoring protein 13)
- ANP32B (acidic nuclear phosphoprotein 32 family member B)
- CAPN10 (calpain 10)
- CD59 (CD59 molecule (CD59 blood group))
- CD59B
- CDA (cytidine deaminase)
- CENPA (centromere protein A)
- CERK (ceramide kinase)
- CFDP1 (chromatin remodeling protein CFDP1)
- CREM (cAMP responsive element modulator)
- ECSCR (endothelial cell surface expressed chemotaxis and apoptosis regulator)
- EDNRB (endothelin receptor type B)
- ENTPD1 (ectonucleoside triphosphate diphosphohydrolase 1)
- ERCC3 (ERCC excision repair 3, TFIIH core complex helicase subunit)
- FGF2 (fibroblast growth factor 2)
- FLOT1 (flotillin 1)
- FNDC3B (fibronectin type III domain containing 3B)
- HNRNPA1 (heterogeneous nuclear ribonucleoprotein A1)
- HSPB1 (heat shock protein family B (small) member 1)
- IMPDH2 (inosine monophosphate dehydrogenase 2)
- IPPK (inositol-pentakisphosphate 2-kinase)
- LBP (lipopolysaccharide binding protein)
- LCN2 (lipocalin 2)
- LDLRAD4 (low density lipoprotein receptor class A domain containing 4)
- MAPK14 (mitogen-activated protein kinase 14)
- MAPKAPK2 (MAPK activated protein kinase 2)
- MARK1 (microtubule affinity regulating kinase 1)
- MAX (MYC associated transcriptional regulator X)
- MGST2 (microsomal glutathione S-transferase 2)
- MYBPC2 (myosin binding protein C2)
- NFKB1 (nuclear factor kappa B subunit 1)
- NLE1 (notchless homolog 1)
- NOS1AP (nitric oxide synthase 1 adaptor protein)
- NTF3 (neurotrophin 3)
- NUDT4 (nudix hydrolase 4)
- NUP93 (nucleoporin 93)
- PDE10A (phosphodiesterase 10A)
- PTPN12 (protein tyrosine phosphatase non-receptor type 12)
- PTPN2 (protein tyrosine phosphatase non-receptor type 2)
- PTPRN (protein tyrosine phosphatase receptor type N)
- PXK (PX domain containing serine/threonine kinase like)
- RCAN2 (regulator of calcineurin 2)
- RPL10A (ribosomal protein L10a)
- SCP2 (sterol carrier protein 2)
- SHC1 (SHC adaptor protein 1)
- SLC35F6 (solute carrier family 35 member F6)
- SPTLC2 (serine palmitoyltransferase long chain base subunit 2)
- ST3GAL1 (ST3 beta-galactoside alpha-2,3-sialyltransferase 1)
- STAT3 (signal transducer and activator of transcription 3)
- TEAD1 (TEA domain transcription factor 1)
- TP53INP1 (tumor protein p53 inducible nuclear protein 1)
- TRH (thyrotropin releasing hormone)
- TRP53INP1
- VAPA (VAMP associated protein A)
- VASH1 (vasohibin 1)
